PAX8 (paired box 8)
Homo sapiens, ChEA3 tissue library, ovary

Content: genes co-expressed with the factor in samples of this tissue

Co-expressed genes (300):
RASSF10, ARHGEF17, MEX3A, AGRN, LAMA5, BMP7, JUP, PLXNB1, AKAP8L, RAPGEF3, SLC25A29, BRD4, FGFRL1, FBN3, ZNF853, PML, PKN1, WIZ, CASKIN2, CHERP, FAM171A2, WNT7A, DVL3, NOTCH3, CRTC1,
RAB11FIP4, RAB11B, CLIP3, TSC2, HDAC7, AHDC1, MIB2, VANGL2, ASPNAT, CXXC5, RFX1, ZMIZ2, PTPN23, NCOR2, LRRTM1, KAZN, PIGQ, PKD1P6, ATN1, C1QTNF12, CLDN3, ALPL, SOX12, GPRC5C, TBC1D16,
TTYH3, RBM38, EPS8L2, ADGRL1, ABHD8, GOLGA2P7, DENND4B, ZMIZ1, CDC5L, EHMT2, ULK1, IRF2BPL, PLXNB2, TUBB4A, CDC42EP4, FZD2, ITGB4, MAP1S, ZNF316, CUEDC1, ZBTB12, SETD1A, AC093838.4, RNF44, NR2F6,
CTD-2105E13.6, B4GALNT4, PKD1P1, P2RY2, WASH2P, ZSWIM4, EFEMP2, ZHX2, FAM20C, LGALS3BP, IDUA, LHX1, CEP170B, RBCK1, LRPAP1, ZNF512B, INPPL1, HCFC1, COL18A1, INTS1, KLHL14, LARGE2, ZIC1, SLC35H1, GIPC1,
COL6A1, PLXND1, GPRC5B, ZNF358, TRAK1, JMJD8, IGSF8, CLDN5, COL6A2, AC007192.4, LIMS2, NISCH, PACS2, PTBP1P, RPTOR, PITPNM1, KCNJ12, FAM43A, DOK7, BCL2L1, SLC12A7, IFT140, WDR6, ZNF687, SEMA4C,
PLEKHG5, VASN, SLC16A5, BTBD2, HACL2, UBE2O, CICP14, FARP1, TNFRSF25, MAPK8IP3, HS6ST1, SLC26A11, ADGRG1, UBQLN4, CTXN1, RTEL1-TNFRSF6B, WDR24, CRAMP1, EPS8L1, RAD9A, MMP23A, PRR12, PCNX3, TRO, MTCL2,
GLIS2, KCP, CC2D1A, PABPC1L, UPF1, CLSTN1, TNRC18, GAA, VPS37D, TNFAIP2, HELZ2, CLCN7, FZD10, FGFR1, CTC1, FZD1, TCF7L1, TESK1, PSORS1C2, GGT7, OBSCN, PPP1R16A, INF2, CELSR1, MEGF6,
TCEA2, WASH3P, PLEKHG4B, GRN, HMX1, ISYNA1, GTF2IRD1, ATP13A1, EMC10, TRIM46, PPP1R13B, ZNF503, NFKB2, CASKIN1, C1orf159, SKI, WFS1, FOXK1, HID1, WDR90, PCGF2, CSF1, ABCC1, KLHL26, SEMA4B,
GLI4, EFNA2, TMEFF1, GPAT2, ECRG4, FGF18, ARFRP1, ARHGAP39, PTPRS, APCDD1, SLC27A1, BIN1, SNRNP200, LDB1, NOXA1, TBC1D17, RAB40C, LAMB2, MYO9B, LSM14B, LRRN2, TMEM175, CSNK1D, SPON1, RTN4R,
DNAAF5, CACNB1, ELOA3P, SIN3B, SRGAP3, KIF1A, SOX13, EP400, TRRAP, SOX17, DDR1, MFAP2, ZNF324, PALM, ARFGAP1, IGFN1, ARVCF, PGAP3, ABHD16B, ZNF71, ZNF703, TNNI1, CCDC71, DMWD, MED26,
IGFBP2, ZSCAN25, PLCD3, WDR91, KIRREL1, SYS1, TMEM201, ZNF618, SLC45A4, TSPAN32, SGPP2, BAIAP3, CHTF18, GAK, FBXO44, RP11-53M11.5, ZNF628, PTOV1, FOXP4, NTN3, CACNA2D2, CNOT3, PFKL, NEURL4, TINAGL1,
FAM181A, UNC5B, MED16, CELSR2, CTBP1, GFOD3P, CBX2, LA16C-3G11.7, CILP2, TMEM59L, KANSL1, CD276, ZNF517, UNKL, AXIN2, PRIMA1, TPRA1, ZNF362, NHSL3, MAML3, DIP2A, COL9A2, MTA1, CRIPAK, MED12
